Organism: Mus musculus (genes given as human orthologs)
Source: Harmonizome dataset Allen Brain Atlas Adult Mouse Brain Tissue Gene Expression Profiles
Set type: tissue
Association: gene-tissue associations by differential expression of gene across tissues
Measurement: gene expression by in situ hybridization

High expression (828):
SPINK5, HTRA1, ARB2A, BCL6, OR4C45, NUP54, UBR1, MUC5B, DIS3, POPDC3, BTBD2, SPDYA, LSM4, CASP14, BRI3, BCL2L13, FLNC, CAPZA1, GPC2, TMEM86B, STAT3, E2F6, PRSS37, SPSB2, BCKDK,
RUBCN, MIEN1, GZMH, ARHGEF18, ZNF605, MMP9, AP3S1, TMIGD1, GPATCH11, VDAC3, SARM1, ZC3HC1, PFDN1, PEX16, SENP5, KRT13, CRYGB, COMMD9, AKTIP, LGALS8, ZSCAN22, MPLKIP, SPR, CLPB, WDR5B,
IHH, EIF6, EID3, ACAD11, CHAT, PRR14L, ALKBH4, NFKBIB, COPS3, SLC9D1, TMEM50B, PFDN4, SLC18A3, JAK2, RUFY1, C1QL4, NDUFB4, MRGPRF, NAA10, CALCB, CDC34, LIFR, MPPE1, PDGFD, PTGES3,
ACTR1A, ORC5, HSPB8, SENP8, MUC6, DMAP1, GPAA1, TATDN1, BFAR, ADAM9, LRP12, TUBB4A, MECOM, SLBP, RFK, KIF5B, MMP13, SLC9A7, PLCE1, LGALS1, WDR41, HOXC11, LYSMD1, RCSD1, TYW1,
CAPN2, XK, FGF18, MRPL20, SLC5A7, TMEM143, ACADS, IARS2, P2RX5, ADRA2B, PUS7L, FSTL1, GMPR, SMG9, H1-3, DNAAF11, PIGO, MAP3K11, OR8D4, EPHB2, LRRC27, ADIPOR1, PRPH, ESYT1, ASIC5,
UPK3BL1, LSM3, DHRS3, PTCD2, CISD2, TMEM14C, SDF2, TNFSF14, MVK, CCDC198, SUPT4H1, GPHN, SLC7A2, OLFML2B, ISG20, NFKB2, LRRC49, FGF1, GLB1L, COQ7, P2RY2, CEP290, YWHAQ, CSRNP1, MRPS10,
CD55, SRP54, WDR7, CDK2AP1, RNF181, ZNF410, P2RX6, APOBR, INSC, PACRG, PAPPA, CAPN1, SYNCRIP, ARL14EPL, POU2AF2, TGFB1I1, PELI3, POC5, RBM17, SLC10A4, MFAP5, CDKN2D, TM2D1, HYCC1, SYNC,
TTI2, SFTPC, SEC14L4, ITPR3, TMEM102, COQ10B, CYP2U1, SURF2, ZFP1, MIA2, SYT15, PGLYRP2, ING3, CD151, RAB2B, CA1, KATNIP, MRPL12, ITPR2, NGDN, MS4A5, PARP3, BLMH, LMOD2, ACTC1,
SMIM8, FKBP11, CHPF, LRRC14, EPRS1, PPM1A, RPP30, SCAMP1, LZTS2, MAK16, CDC25C, TIMM10, TRIM42, VTA1, SCAND1, NOP9, ATP6V1G1, MED28, TMEM14A, CLEC4F, RNF216, AKAP10, DSC1, HR, VWA5A,
TBC1D2B, ALG2, PFKFB2, SGCA, EDA2R, TOPBP1, RDH14, CHMP3, PCBP3, CARD19, FBXO7, DCAF10, TAS2R60, ACTA1, GALR2, LOC390937, CHCT1, GET3, BUD13, SIAH3, BORA, SRP19, BCAT1, MCAM, SIGMAR1,
KCNK9, AOC2, LRBA, PPP2R2A, SMAD6, STYXL1, IL6ST, N4BP2, GRIN3B, TRAF1, VPS53, SHISAL2B, METAP1, SAP30L, WWC2, TREX2, MOGS, SLC7A6, CFAP221, DNAJC15, MRPL39, KCNJ1, OOEP, TASL, PHLDA2,
CACYBP, BCL2, LENG1, COL14A1, KRT25, VIPR2, SVIP, HSPB2, CCDC38, MRPS22, SMS, MRPL51, AAMDC, AXIN1, BSCL2, FPGS, MTIF3, METRNL, SIAE, RARS1, QTRT2, NAP1L4, PPP4R1, MTAP, HDDC2,
PRXL2B, LRAT, TMEM71, ANKRD49, ZZEF1, CIAO1, IFNGR1, PMP22, INTS1, PREP, ANKRD29, NDUFAB1, REEP4, MAGEA11, NEFL, QDPR, ADAM19, CYCS, PLD2, RET, UBE2M, ARMH3, SAMD3, KCTD15, UFD1,
TNNI1, ZGRF1, RAB7B, EHMT2, MPND, MOB1B, TMEM147, SMCO1, HSPB6, NSUN2, GSTM3, SYT3, NUBP1, TPD52L3, FTSJ1, SKP1, MRPL21, BCAS3, EDF1, FBXO2, LRRC61, BBS2, PSMD13, HEXIM2, KCNJ14,
UBL5, TMEM80, CEP250, ITGAD, NTRK3, NOTUM, ZBTB25, CAMK2G, TSPO, NOD1, GLIS2, OR51E1, ANAPC13, NAPRT, HSPB1, ZCCHC2, TSKS, ANXA2, HOXD9, BTF3L4, RWDD1, FES, MRPL35, LOC100130301, PAIP2B,
IZUMO1, POMT1, FAABTP, GRK4, POLR2B, GSTZ1, NSUN5, ANKRD35, ENTPD3, LPP, URB2, GFUS, ZBTB1, G0S2, MAP3K13, SGPP1, EMILIN3, RFC1, ELL3, DEXI, DDX52, CSNK1G2, GSDMD, NAB2, SPACA3,
MTO1, RAB3GAP2, OR6S1, TXNDC8, DHRS1, TASP1, APOA4, SLC29A4, NLRC3, CIAPIN1, PIGZ, POLE3, SLC16A1, FMO3, PPL, TGM1, ENTPD2, ZNF48, TNK1, CHGA, MFSD8, UBE2F, PFN2, PSMD11, ESS2,
CAPZB, SLURP1, ADAM23, GPR143, SLC38A12, CCDC68, ACLY, SEM1, GLRA4, RPAIN, SI, HSD17B13, SLC25A30, NMB, MYCT1, IPO8, EIF3B, CSNK2B, SHC4, RPL37, EHHADH, CRYGN, KLC2, ANO10, S100A5,
IL7, LACTB, LCP1, SCN9A, DRC3, STAM, VSX1, TMPRSS5, SELENOT, COX10, C3orf62, DSE, UFSP2, GNE, SLC4A2, MYLK4, PROSER1, ZNF202, MROH9, CAPRIN1, LRCH4, ST3GAL3, AGPS, ATOX1, GLYAT,
TTK, GORAB, CYB5R1, LAYN, EIF2S3, ABO, AASDHPPT, EIF2B4, SLA2, EI24, BCHE, ZCWPW1, NFATC2, ZNF764, CD300C, SSBP2, TRIM16, MRPL48, TEX261, MICU3, LHX4, INPP5F, CPNE1, TMTC1, USP48,
FGFR1, KDM6B, RAPGEF6, RGL2, PGAP6, NHERF2, SCPEP1, DCDC2, MSANTD1, TAGLN2, LAP3, ITGB7, NOG, ERP27, TIRAP, MUCL3, ZNF367, DACH2, PCDHB11, C1orf35, TOMM34, CCDC186, RTF2, BCKDHB, ATP5PF,
SPATA21, IP6K3, AP4E1, ZIK1, SLC19A1, ACBD3, THOC3, PIGH, GPR180, SGPL1, CDX4, GUK1, OCEL1, SC5D, WDFY2, PSTPIP1, SEC24C, SLC26A6, SLC45A1, POLRMT, AGFG2, KHK, TPGS1, USP33, SALL4,
LXN, FLOT2, YTHDF3, LINGO4, SUFU, MTA3, LRSAM1, EIF3I, PLAU, RAB8A, EPC2, UCHL1, MRPS21, DFFA, ALKBH6, PAQR7, TSC22D2, ERBB3, LDLR, ACER2, GMFB, A4GALT, SEC31A, MPST, GRHL2,
HARS1, CCT6A, NQO2, TMEM207, KTI12, SAXO6, GAMT, DUS1L, CEACAM1, PWWP2B, NR2C2AP, PLEKHA1, SLC35B2, ICAM1, PRDX1, FEZ1, PPP2R2B, PFN3, PHOX2B, ARL16, VPS37B, MFAP3L, ATP6V1B1, BZW2, ACOT12,
SLC37A4, TP53BP2, KLRD1, TAF6L, CEACAM19, UFC1, C5orf47, WDR1, PLAAT5, HUNK, SACM1L, PDCD6IP, ACSL6, METTL4, ITFG1, EIF4B, TBC1D10B, ARRDC3, MRPL22, ATIC, GHSR, RPF1, CNOT2, EXOSC3, SSR2,
DMRT3, SGCD, LETMD1, SERPINA3, NSD1, CPSF2, PLXNA1, TMBIM4, NUAK1, DUSP19, GOLIM4, BBLN, GPT, FAT1, GUCD1, MAPRE1, NXNL2, MARCHF5, COX6B1, RAB13, PLS1, FLT3, MARF1, SPATA19, RBM46,
ITGB4, NRF1, S100B, DEPP1, FGL2, DDA1, RAB5A, PHYHIPL, TMEM216, DMTF1, C9orf72, TMEM231, CNTN6, CPN2, ACTB, FCHSD2, GOLT1B, PEX5L, RGS19, ITGA3, SH3RF2, HOXC10, FLII, TAF12, PRMT9,
KIF5A, DDX21, CDCA7, B3GNT7, MED31, PWWP3B, CFL2, ITPRIP, ENO3, GLO1, INTS2, DYNC1LI2, KLHL15, HIKESHI, SNRPB2, RHOQ, HMOX1, VAC14, OSBPL6, UBE2G2, NHSL1, SP7, ETFRF1, FIG4, HLA-A,
PSMD10, CIDEC, FAM89B, DCUN1D4, PHKB, SLC26A5, FGR, PARVA, DPAGT1, GRPEL2, DNAH8, PDRG1, CLIC1, FAM135A, ZNF394, ZDHHC1, TMEM184B, MEPE, RPA2, BNIP3, GPSM1, CDX2, TIGD3, UTRN, SELENBP1,
HFE, DOCK8, TBC1D23, PNKP, ZC2HC1A, SNCG, ALOX5AP, STC2, MRPL58, ISOC1, CDCP2, ACBD5, KY, POFUT4, TRIM72, MTPAP, NIPAL1, SLC30A9, ATP1B3, ARL6IP6, NUDT7, RUVBL2, EHD1, COPS7B, LUC7L,
NCAPD2, VPS41, CACNG2, FITM2, TCEANC2, TRMT10A, CERS1, ATP6V0E2, STC1, TRIP4, RABEPK, ZUP1, EXOC3L1, CNIH2, WDR18, ABCB9, NAALAD2, ZNF444, NT5DC2, ZMAT2, EML4, MOB2, VPS33B, SLC2A8, DTNA,
CPA2, UHMK1, CIBAR1, ANO4, FBXL4, CKB, NDUFS6, NINJ1, VMO1, FUT1, REX1BD, BLTP3A, ZMAT5, AOX1, BCR, AGMAT, KIF12, HEATR3, RPL35A, LATS1, CCL21, BIN1, AEN, CST3, FKBP2,
ABCA3, OR13G1, MED30, C19orf81, TDRP, PGS1, BTBD1, APLP1, TIGD4, MYDGF, KPNA1, UBE2V1, MCRS1, PAM16, TUBAL3, EIF5B, TTC33, NOP10, DNAJC21, PTGDR2, GNG11, WFS1, ERBB2, SOWAHD, NECTIN4,
TMEM106C, ARMCX1, PLPP4

Low expression (712):
C16orf96, SPNS3, PNLIPRP2, IL20RA, MPZL3, PKP4, LRIT1, FOXF2, NEMP2, NPFF, ZPLD1, MC3R, IL5, NDST1, SUCLG2, COL8A2, C11orf91, PCDHGA7, THEMIS, FRMPD2, PROX1, ARHGAP32, OSGEP, IL17RA, GARIN1B,
GCM2, GLCE, RGMA, CCDC134, LURAP1, OPN3, ZNF14, RGL3, GPR15, NR2C2, TRIML1, ADAMTSL1, ZFP41, TOM1L1, NALCN, UCMA, PRSS57, SIPA1L1, LCN10, ZNF865, SLCO2A1, SERGEF, DLG3, KDM6A, TRPC7,
TCFL5, ACKR2, IYD, TULP3, NEURL2, RGS12, MPPED2, MYOD1, RGS8, ACTRT3, TMEM253, COL9A2, UNK, STUM, DIDO1, RBKS, KIF4A, ANKRD34A, ARHGEF39, MOV10, GIPR, SLC1A3, PTCRA, CLPX, DRD1,
CFB, KL, USF3, ALPK3, UGT2B17, BHLHE23, MOCOS, CASP7, OTUD6A, VPS13B, SMC4, NCOA3, LAMP3, BTNL2, SH2D7, C1QB, KIF24, UBE2Z, PLTP, TIAM2, ARID5A, CLCN1, SNX33, PARD6B, CYYR1,
EMC2, CIMIP6, SMTN, IGFBP1, RTCB, TRIO, SEMA3G, GPR142, VAX1, FOS, KHSRP, PDZD11, MAP4K1, SAFB, FCER1G, ATF5, OR52I2, SAXO1, SNAI2, EDN1, TRAF4, TAF2, HTR5A, PPIE, WNK2,
HUS1, NSMCE4A, TMEM52, KRT24, DSTN, TNRC6C, RER1, TNRC6B, PPRC1, CCER1, RASAL3, TSNAX, ZC3H6, CCAR1, CNTNAP3, SAP30BP, NUP153, RBFOX2, PHF3, SCARF1, NEURL4, MTBP, SLC2A13, CXCL14, FCGR1A,
CDON, FCGR2B, B3GALT2, HIVEP2, SP2, PPP1R16A, FKRP, TCEANC, DPY19L3, OSR1, NCF2, C3AR1, TNFRSF18, CXCR1, SOX4, LAMA4, CD68, CCNY, MYO5C, TEX44, OR6A2, RPP25L, RHOBTB2, BHLHE40, SPMAP2L,
PLK2, IGFBP4, HIC1, SDC2, MAVS, SRSF2, GPR20, GAS2L3, PUM2, SYT1, GRK3, NT5C2, AGMO, TBPL2, C7, MRPL11, LAG3, KPRP, DDX18, DAPP1, TLCD3A, CCDC15, FCSK, SMAD2, OXGR1,
RAB21, DAO, ZNF658, PRF1, DDX31, SAR1A, RNF215, COL19A1, ARL4A, ARSB, C12orf57, SDCCAG8, LZIC, CAMK2A, PLCG1, RAI14, DAPK2, BBX, SPINT1, PTAR1, FAM167A, KDM2A, ALDH1A1, ZNF565, CDC16,
LYG2, EGFR, CCDC59, SH2D4B, SOX2, RB1, IL10RB, KANK3, PIRT, GRB7, HOXB1, SLC22A6, SPATC1L, AP3B1, RAB12, DCLRE1A, PITPNM2, FBXL16, CPNE5, FAM124A, ATXN7L1, EFTUD2, SDR16C5, CYS1, NMU,
KRT18, BARHL2, PM20D1, ZNF551, LAMB1, ABTB2, CTSG, FOXD1, MMRN1, BICC1, RBBP4, SUMO2, UNC5D, ZNF292, MAGEB18, C8orf76, TMTC2, ZFP28, LY6G6C, MYO9B, SYT13, AWAT1, MIDN, PKNOX2, KLF6,
SHMT2, PHC3, KCNF1, TCN2, MEIS3, PCDHGA10, CASP2, LOC100129924, HINT2, LUC7L2, FPR2, RLN1, SPINK8, EEPD1, TNFAIP2, CCND1, ARMC12, NECAP2, ALDH6A1, CDC42SE2, TET2, JHY, PRKAA2, RMDN1, RIPOR2,
GPR26, AMELY, DNAJB5, RFLNB, ZFP36L1, C1QTNF9B, SLC25A44, PABPC4L, SETX, HIPK4, MDM4, RASD2, COMMD3-BMI1, RALGAPB, KLF4, PRDM10, SAXO2, FAM90A1, XRRA1, CDHR4, TRAT1, PCDHGA4, APH1B, WIZ, CDH9,
EDNRB, SLC39A1, MAP7D3, CDK5RAP3, VIT, WDR26, CPSF7, ABCC4, SNAI1, ASH1L, TMEM119, CSRNP3, PIM1, NUDT16L1, RBM10, CDH19, SLC6A20, ARGLU1, HSPA2, UTP15, TMEM236, COL27A1, CYP3A7, CEBPD, BEX4,
DCAF12L2, EPS8L2, MLST8, NCOR1, XRN2, PTK2B, RPP25, HK3, ANAPC16, RBFOX1, CDC6, RNF114, EBF1, PRG2, YEATS4, HOXA7, RTL6, LY86, FSD2, SLC25A18, GPR146, RAPGEF4, HLF, RNF212, NOS3,
CDH15, RTP2, CWC22, SUSD5, PDX1, HECTD4, HPDL, DCAF11, HOXA3, KCTD12, KIAA0825, CLP1, EPHA2, CCR8, KANSL1L, ZNF445, CIMIP4, AGK, RCVRN, NSL1, PRSS33, COLGALT1, SSTR1, URM1, CTLA4,
TRPC3, GM2A, ID3, VRK1, NCEH1, TBC1D16, OXCT1, DBX2, TAF6, C1QTNF4, UBA2, UBTF, HIF3A, MGAT5B, STEEP1, PGGT1B, UBE2D1, INTS14, SLC5A12, TSPAN5, SERTM1, ZIC5, HOXA9, RPP40, EXT2,
CYP2C8, DXO, PAX4, IER3IP1, ID2, PPP1R1A, PPP1R11, PNISR, SLC25A35, CRMP1, CHRM5, CRNKL1, RFX4, COL1A1, USP2, RDH10, KCNC1, FER1L5, IL1RAPL2, ZNF786, QSOX2, STARD7, GDF1, FCGBP, SAMD8,
SLC6A1, HIPK2, PADI3, OLFML1, GARNL3, RIN1, CHERP, PRSS45P, SERPINA7, WIPF2, B3GALT1, NFKBIL1, ZNF641, CATSPER1, AGL, LOC102288414, MB21D2, LRRC59, RBM15, SLC35D3, NRARP, CD6, ZMYM3, CCDC181, MARVELD1,
DAXX, TTC14, KLF5, LINGO2, RPS2, PRDM14, DENND2B, TOE1, FAP, SYBU, AUTS2, OIT3, CNPY1, SLC52A2, AMIGO2, TMEM209, ARHGAP33, UBXN10, RINT1, ZNRF1, AQR, SLC6A19, SPMAP1, RNF183, PCP4,
FXYD5, ZFYVE21, ACVR2A, SMARCC2, PTPN4, NEB, OR4N5, SNX15, DENND1A, CCDC89, SRSF9, SLC15A3, TRIQK, TMEM154, SRSF6, OIP5, VPS33A, HSF5, AGAP2, CHP2, LRRC15, PCSK4, SELENOS, MTHFD2L, PLPP2,
DCTN1, TAS2R14, PLA2G3, RS1, ACVR1B, SPHK2, AP5B1, WFDC1, NKTR, NEK8, QRICH1, CD36, C2orf81, ZFP3, HACL2, C11orf58, SCP2D1, LY6D, CNOT3, ERC2, UNC5C, MAMSTR, CCBE1, PNMA2, LASP1,
TRIL, CHML, NEUROG2, GANAB, LGALSL, TFAP2D, GALNT16, SYCP2, SSBP4, PWWP2A, LAMC1, CALB1, NRROS, IFT56, SEC61A1, MZT1, PEX2, PNN, AASS, GOLGA2, ARRB1, FBLN2, KLHL41, OSBPL11, TSSC4,
PPIC, ACAP3, MYF5, APEX2, RXRG, KMO, COCH, EGR2, GPR12, FAM110D, ROM1, SPATA32, EYA2, GRIK3, RELL1, CFAP44, PPP1R15B, FAN1, CBX7, ARHGAP26, SEPTIN1, C9orf43, DNTTIP1, AQP2, P2RY6,
ZMIZ2, EPCIP, SPMIP8, CRTC3, TRMT1, MAS1, PBX2, UCHL5, KIRREL2, MTX2, AJAP1, RALGPS1, BCL9, H2BC7, GPR3, CD300LB, AIF1, C1QC, GJA5, RNASE2, MPP7, SPG21, CCL2, KREMEN1, ZNF142,
IL1RAPL1, FGF4, SNTA1, NTM, WSB2, MANSC1, ARSK, RAG1, SMC3, ZNF280B, DNAI3, QPCTL, DNTT, ZMYM4, ZFR2, PLCXD3, CELF4, NCKAP1L, SH3BP2, ERO1A, SLC6A16, TEX55, EDNRA, BCL11A, TRANK1,
TERB1, MND1, TCP11L2, LYPD5, PROKR1, POP4, FHIP1B, BRD2, CHST11, GFRAL, RNFT2, CEP57L1, GSX1, RNF10, ZIC2, TMEM91, SNCA, ZNF579, CCDC138, ZNF316, TXN2, KLRB1, C20orf96, GSC2, EFNA1,
TMEM237, SERPINB7, SMTNL2, FANCB, ZNF275, COL22A1, BAHCC1, ACSL1, ITPRIPL2, PTPN2, KLF15, SRPX2, OASL, PSME3IP1, ADORA2B, SEPTIN12, GTPBP1, TTYH1, NPY, ETV5, RETREG2, OPCML, PPFIBP1, GDF10, LYSET,
BPIFA3, OR1L6, TEKT4, SNX4, GBP5, OSR2, ABCC9, FITM1, CLTRN, CA12, OCLN, TKTL1

Set: r5 part of A5 noradrenergic cell group
